Organism: Homo sapiens
Source: Comparative Toxicogenomics Database

Marker or mechanism genes (3):
- IGF2 (insulin like growth factor 2): PMID 12087403
- SPINT2 (serine peptidase inhibitor, Kunitz type 2): PMID 24722141
- TNF (tumor necrosis factor): PMID 16007645

Therapeutic target genes (1):
- PRSS8 (serine protease 8): PMID 24722141

Disease: Placenta Diseases
Identifier: MESH:D010922
